Organism: Mus musculus
Source: Enrichr library MGI Mammalian Phenotype Level 4 2024
Set type: genes associated with a phenotype
Resource: http://www.informatics.jax.org/

Genes (68):
- Adgrf5 (adhesion G protein-coupled receptor F5)
- Arhgap15 (Rho GTPase activating protein 15)
- Arid4a (AT-rich interaction domain 4A)
- Atf4 (activating transcription factor 4)
- Atn1 (atrophin 1)
- C1ql3 (C1q-like 3)
- Ccr2 (C-C motif chemokine receptor 2)
- Ccr3 (C-C motif chemokine receptor 3)
- Cd177 (CD177 antigen)
- Cdkn1a (cyclin dependent kinase inhibitor 1A)
- Cebpa (CCAAT/enhancer binding protein alpha)
- Chd7 (chromodomain helicase DNA binding protein 7)
- Clcn1 (chloride channel, voltage-sensitive 1)
- Clic5 (chloride intracellular channel 5)
- Cnn2 (calponin 2)
- Coro1a (coronin, actin binding protein 1A)
- Csf1 (colony stimulating factor 1 (macrophage))
- Csf1r (colony stimulating factor 1 receptor)
- Csf3 (colony stimulating factor 3 (granulocyte))
- Csf3r (colony stimulating factor 3 receptor)
- Cx3cl1 (C-X3-C motif chemokine ligand 1)
- Cx3cr1 (C-X3-C motif chemokine receptor 1)
- Elmod1 (ELMO/CED-12 domain containing 1)
- Fabp1 (fatty acid binding protein 1, liver)
- Flt3l (FMS-like tyrosine kinase 3 ligand)
- Galnt3 (polypeptide N-acetylgalactosaminyltransferase 3)
- Glra2 (glycine receptor, alpha 2 subunit)
- Gnmt (glycine N-methyltransferase)
- Gpr68 (G protein-coupled receptor 68)
- Gpsm3 (G-protein signalling modulator 3 (AGS3-like, C. elegans))
- Hbs1l (Hbs1-like (S. cerevisiae))
- Hmox2 (heme oxygenase 2)
- Ifnb1 (interferon beta 1, fibroblast)
- Irf8 (interferon regulatory factor 8)
- Itga4 (integrin alpha 4)
- Itgae (integrin alpha E, epithelial-associated)
- Kiss1r (KISS1 receptor)
- Lgals3 (lectin, galactose binding, soluble 3)
- Lmbr1l (limb region 1 like)
- Lmo2 (LIM domain only 2)
- Lta (lymphotoxin A)
- Mfap2 (microfibrillar-associated protein 2)
- Mir142 (microRNA 142)
- MIR146A
- Mtor (mechanistic target of rapamycin kinase)
- Myd88 (myeloid differentiation primary response gene 88)
- Nras (Nras proto-oncogene, GTPase)
- Pdia6 (protein disulfide isomerase associated 6)
- Pkn1 (protein kinase N1)
- Prss27 (serine protease 27)
- Pycr2 (pyrroline-5-carboxylate reductase family, member 2)
- Rag2 (recombination activating gene 2)
- Rel (Rel proto-oncogene, NFKB subunit)
- Scarb2 (scavenger receptor class B, member 2)
- Sell (selectin, lymphocyte)
- Serpinb2 (serine (or cysteine) peptidase inhibitor, clade B, member 2)
- SLFN12
- Snrnp40 (small nuclear ribonucleoprotein 40 (U5))
- Son (Son DNA binding protein)
- Sorbs1 (sorbin and SH3 domain containing 1)
- Spns2 (SPNS lysolipid transporter 2, sphingosine-1-phosphate)
- Stk26 (serine/threonine kinase 26)
- Susd6 (sushi domain containing 6)
- Synj1 (synaptojanin 1)
- Tmem127 (transmembrane protein 127)
- Tnfrsf1a (tumor necrosis factor receptor superfamily, member 1a)
- Trap1 (TNF receptor-associated protein 1)
- Trem1 (triggering receptor expressed on myeloid cells 1)

Set: Decreased Monocyte Cell Number MP:0000223
